Disease: Idiopathic Membranous Glomerulonephritis
Species: Homo sapiens
Database: DisGeNET, all sources
UMLS: C0086445
Class: Disease or Syndrome

Score 0.3 or more (6):
HLA-DQA1 ALB HLA-DRB1 APOA1 C3 GAA

Score 0.1 to 0.3 (5):
- PLA2G1B (phospholipase A2 group IB)
- YWHAZ (tyrosine 3-monooxygenase/tryptophan 5-monooxygenase activation protein zeta)
- PLA2R1 (phospholipase A2 receptor 1)
- PLB1 (phospholipase B1)
- THSD7A (thrombospondin type 1 domain containing 7A)

Score below 0.1, mostly text-mined (68):
- HLA-A (major histocompatibility complex, class I, A)
- RBM45 (RNA binding motif protein 45)
- AGT (angiotensinogen)
- HLA-C (major histocompatibility complex, class I, C)
- IL10 (interleukin 10)
- PLA2G2A (phospholipase A2 group IIA)
- PPP3R1 (protein phosphatase 3 regulatory subunit B, alpha)
- PLA2G6 (phospholipase A2 group VI)
- NAT2 (N-acetyltransferase 2)
- AKR1B1 (aldo-keto reductase family 1 member B)
- APOB (apolipoprotein B)
- APOC3 (apolipoprotein C3)
- C4A (complement C4A (Chido/Rodgers blood group))
- CD19 (CD19 molecule)
- F3 (coagulation factor III, tissue factor)
- F5 (coagulation factor V)
- FCGR3A (Fc gamma receptor IIIa)
- FCGR3B (Fc gamma receptor IIIb)
- GAPDH (glyceraldehyde-3-phosphate dehydrogenase)
- CFH (complement factor H)
- HLA-B (major histocompatibility complex, class I, B)
- HLA-DQA2 (major histocompatibility complex, class II, DQ alpha 2)
- HLA-DQB1 (major histocompatibility complex, class II, DQ beta 1)
- HLA-DRB3 (major histocompatibility complex, class II, DR beta 3)
- HLA-DRB5 (major histocompatibility complex, class II, DR beta 5)
- IGHA1 (immunoglobulin heavy constant alpha 1)
- IGHG3 (immunoglobulin heavy constant gamma 3 (G3m marker))
- IL4 (interleukin 4)
- IL6 (interleukin 6)
- CXCL8 (C-X-C motif chemokine ligand 8)
- IL13 (interleukin 13)
- INS (insulin)
- STMN1 (stathmin 1)
- LTA (lymphotoxin alpha)
- MBL2 (mannose binding lectin 2)
- MC1R (melanocortin 1 receptor)
- MTHFR (methylenetetrahydrofolate reductase)
- MUC3A (mucin 3A, cell surface associated)
- MYH9 (myosin heavy chain 9)
- SERPINE1 (serpin family E member 1)
- PLAU (plasminogen activator, urokinase)
- PODXL (podocalyxin like)
- CCL2 (C-C motif chemokine ligand 2)
- SMN1 (survival of motor neuron 1, telomeric)
- SMN2 (survival of motor neuron 2, centromeric)
- SNRPN (small nuclear ribonucleoprotein polypeptide N)
- SOD2 (superoxide dismutase 2)
- SPP1 (secreted phosphoprotein 1)
- TGFB1 (transforming growth factor beta 1)
- TNF (tumor necrosis factor)
- TNFRSF1A (TNF receptor superfamily member 1A)
- TRPC6 (transient receptor potential cation channel subfamily C member 6)
- VEGFA (vascular endothelial growth factor A)
- VIP (vasoactive intestinal peptide)
- WT1 (WT1 transcription factor)
- FOSL1 (FOS like 1, AP-1 transcription factor subunit)
- APOL1 (apolipoprotein L1)
- SNURF (SNRPN upstream open reading frame)
- GDF15 (growth differentiation factor 15)
- RAPGEF5 (Rap guanine nucleotide exchange factor 5)
- OGA (O-GlcNAcase)
- HPSE (heparanase)
- HPGDS (hematopoietic prostaglandin D synthase)
- VTCN1 (V-set domain containing T cell activation inhibitor 1)
- RABEP2 (rabaptin, RAB GTPase binding effector protein 2)
- PLA2G12B (phospholipase A2 group XIIB)
- PRAP1 (proline rich acidic protein 1)
- MIR193A (microRNA 193a)
